Set: PMC10115638-41591 2023 2255 MOESM4 ESM.xlsx-CNS NB FOXR2 deletions-Unnamed 3 FOXR2
Species: Homo sapiens
Database: Enrichr library Rummagene transcription factors
Study: PMC10115638
Set type: gene sets mined from supplementary tables of open-access papers
Resource: https://rummagene.com/

Genes (36):
- OR10AG1 (olfactory receptor family 10 subfamily AG member 1)
- OR4C11 (olfactory receptor family 4 subfamily C member 11)
- OR4C15 (olfactory receptor family 4 subfamily C member 15)
- OR4C16 (olfactory receptor family 4 subfamily C member 16)
- OR4C6 (olfactory receptor family 4 subfamily C member 6)
- OR4P4 (olfactory receptor family 4 subfamily P member 4)
- OR4S2 (olfactory receptor family 4 subfamily S member 2)
- OR5AS1 (olfactory receptor family 5 subfamily AS member 1)
- OR5D14 (olfactory receptor family 5 subfamily D member 14)
- OR5D18 (olfactory receptor family 5 subfamily D member 18)
- OR5I1 (olfactory receptor family 5 subfamily I member 1)
- OR5J2 (olfactory receptor family 5 subfamily J member 2)
- OR5L1 (olfactory receptor family 5 subfamily L member 1)
- OR5L2 (olfactory receptor family 5 subfamily L member 2)
- OR5T2 (olfactory receptor family 5 subfamily T member 2)
- OR5W2 (olfactory receptor family 5 subfamily W member 2)
- OR8H1 (olfactory receptor family 8 subfamily H member 1)
- OR8H2 (olfactory receptor family 8 subfamily H member 2)
- OR8H3 (olfactory receptor family 8 subfamily H member 3)
- OR8I2 (olfactory receptor family 8 subfamily I member 2)
- OR8J2 (olfactory receptor family 8 subfamily J member 2 (gene/pseudogene))
- OR8J3 (olfactory receptor family 8 subfamily J member 3)
- OR8K5 (olfactory receptor family 8 subfamily K member 5)
- TRIM43 (tripartite motif containing 43)
- TRIM43B (tripartite motif containing 43B)
- TRIM49 (tripartite motif containing 49)
- TRIM49B (tripartite motif containing 49B)
- TRIM49C (tripartite motif containing 49C)
- TRIM49D1 (tripartite motif containing 49D1)
- TRIM49D2 (tripartite motif containing 49D2)
- TRIM51 (tripartite motif-containing 51)
- TRIM51G (tripartite motif-containing 51G)
- TRIM64 (tripartite motif containing 64)
- TRIM64B (tripartite motif containing 64B)
- TRIM64C (tripartite motif containing 64C)
- TRIM77 (tripartite motif containing 77)
